# SARS-CoV perturbation; 98 Down Genes from GEN3VA; Human bronchial epithelial 2B4 cells; Accession: GSE17400 Platform: GPL570; Entry 6

Organism: Homo sapiens
Source: Enrichr library COVID-19 Related Gene Sets 2021
Set type: gene sets from coronavirus studies: infection signatures, host interactors and screen hits
Resource: https://maayanlab.cloud/covid19/

Genes (87):
ABHD2 ACO1 AHNAK2 AKR1B10 ANP32B ANXA13 AP1S1 ASPM ASRGL1 BNIP3L BRI3BP CA9 CBX5 CDC20 CDCA3 CDKN3 CERK CLDN2 CLN8 CLRN3 CMTM4 CRIP2 CRISP3 CYS1 DDX17
DPYSL2 EIF4B ENO2 ERGIC1 GALM GLTP GRIN2A HAVCR1 HMGB3 HOGA1 IDH2 KCTD12 KIF14 KIF20A LGALS1 LONRF2 MAGED1 MNS1 MXI1 MYH10 NBEA NCAPD2 NCAPG NDRG1 NDUFS1
NEB NEFL NMU NOSTRIN NUSAP1 PANK1 PAPSS1 PAPSS2 PCOLCE2 PCYOX1 PFKFB3 PMEPA1 PSD3 RACGAP1 RRAGD SAC3D1 SAPCD2 SECISBP2L SEMA3E SERINC5 SERPINA6 SHISA2 SLC16A7 SLX4IP SMAD5
SOSTDC1 TM7SF2 TMEM181 TOP2A TRAK2 TUBA1A UBE2C UCP2 UHMK1 VAT1 ZMAT3 ZNF713

Study: GSE17400
